# PITX2 (human) (part 2 of 2)

Organism: Homo sapiens
Source: Enrichr library TRANSFAC and JASPAR PWMs
Set type: genes with a predicted binding motif of a transcription factor near the promoter
Resource: http://jaspar.genereg.net/html/DOWNLOAD/

Genes, continued:
MKKS, MKRN1, MKRN3, MLANA, MLH3, MLIP, MLST8, MLXIPL, MMP19, MND1, MOB1A, MOB1B, MOB3B, MOB4, MOG, MOGS, MOK, MON1A, MORC3, MORF4L1, MORF4L2, MORN3, MOV10L1, MPDZ, MPHOSPH6,
MPHOSPH9, MPV17, MPZL2, MR1, MRGBP, MRM1, MROH2B, MROH7, MRPL20, MRPL21, MRPL33, MRPL35, MRPL38, MRPL4, MRPL45, MRPL48, MRPL53, MRPL57, MRPS17, MRPS21, MRPS27, MRPS28, MRPS30, MRPS31, MRPS5,
MRTO4, MS4A12, MSANTD3-TMEFF1, MSH2, MSH5, MSH6, MST1R, MSTN, MTARC2, MTCH2, MTDH, MTERF4, MTFR1, MTHFD1, MTIF2, MTMR12, MTMR14, MTMR2, MTMR3, MTMR7, MTNR1A, MTPAP, MTRES1, MTRNR2L10, MTRNR2L3,
MTRNR2L4, MTRNR2L5, MTRNR2L9, MUC16, MUC20, MUM1, MVB12B, MXI1, MXRA7, MYB, MYBBP1A, MYBPC1, MYC, MYCBP2, MYEF2, MYH11, MYH13, MYH14, MYH2, MYL11, MYL6, MYL7, MYO18A, MYO19, MYO1C,
MYO3B, MYPOP, MZT2B, N4BP2L1, N4BP3, NAA15, NAA16, NAA35, NAAA, NACA, NACA2, NAF1, NAGA, NAGK, NAGLU, NANOGNB, NANOS2, NAPA, NAPSA, NARS1, NAT1, NAT16, NAV2, NBEA, NBL1,
NBPF11, NCALD, NCAM1, NCAN, NCBP2, NCF2, NCK2, NCKAP1, NCMAP, NCOA3, NCOA5, NCR3, NDE1, NDEL1, NDFIP1, NDRG3, NDUFA2, NDUFAB1, NDUFAF1, NDUFAF3, NDUFB5, NDUFB8, NDUFB9, NDUFV1, NDUFV2,
NEB, NECAP2, NEDD4, NEIL1, NEK10, NEK2, NEK9, NEMP1, NES, NF1, NF2, NFASC, NFAT5, NFATC2IP, NFE2, NFIB, NFKB2, NFKBID, NFKBIL1, NFU1, NFYB, NHEJ1, NHERF4, NHSL3, NIBAN1,
NIBAN2, NICN1, NIF3L1, NINJ2, NINL, NIPA1, NIPA2, NIPSNAP1, NKAP, NKRF, NKTR, NLGN4X, NLRC4, NLRP12, NLRP14, NLRP2, NLRP3, NLRP4, NLRP7, NLRP8, NMBR, NME1, NME1-NME2, NME2, NME4,
NMNAT1, NMNAT2, NMRAL1, NMRK2, NNMT, NOA1, NOL12, NOL6, NOL8, NOM1, NOMO1, NOMO2, NOMO3, NOP2, NOP58, NOSIP, NOSTRIN, NOTCH3, NOTO, NOVA1, NOX1, NOXO1, NPEPPS, NPFF, NPLOC4,
NPPA, NPRL3, NPTX2, NPTXR, NPW, NPY2R, NQO1, NR1D1, NR1H2, NR1H3, NR1H4, NR1I3, NR2E3, NRBF2, NRL, NRM, NRP2, NRTN, NRXN3, NSD2, NSG1, NSG2, NSMCE1, NSMCE2, NSRP1,
NSUN4, NSUN5, NSUN7, NT5C, NT5M, NTMT1, NTS, NUAK1, NUBPL, NUCB1, NUDC, NUDT12, NUDT4, NUP107, NUP160, NUP43, NUP50, NUP58, NUP98, NUPR1, NWD1, NXNL1, NXT1, OAF, OAS1,
OAS2, OAS3, OAZ3, OCEL1, OCLM, ODF2, OGFOD1, OIP5, OLA1, OLFML1, OMD, OPA3, OPN1MW, OPN1MW2, OPRK1, OR12D2, OR13A1, OR2C1, OR2S2, OR3A2, OR4K1, OR5B12, OR7D2, OR7D4, ORAI2,
ORC6, OSBPL11, OSBPL1A, OSBPL2, OSBPL9, OSGEPL1, OSTC, OTUB1, OTULINL, OTX2, OVOL2, OXCT2, P2RY13, P2RY8, P4HB, PABIR2, PABIR3, PABPC3, PABPC4, PABPN1L, PACRG, PACRGL, PAFAH1B1, PAFAH1B3, PAGE1,
PAGE4, PAH, PALM2AKAP2, PAM16, PAN2, PANK2, PAPOLG, PAQR3, PAQR5, PARL, PARP12, PAX8, PBLD, PCBD1, PCBP2, PCCA, PCDH7, PCDHB2, PCED1B, PCGF6, PCMT1, PCOLCE2, PCYOX1L, PDCD2L, PDCD6,
PDCL2, PDE11A, PDE4C, PDE4D, PDE6G, PDE7A, PDF, PDHB, PDHX, PDLIM5, PDP2, PDPR, PDXDC1, PDZD9, PDZK1, PES1, PEX1, PEX12, PEX13, PEX16, PEX39, PEX6, PFDN5, PFKFB3, PFKM,
PFN1, PGAM5, PGAP2, PGAP3, PGBD5, PGBDF, PGC, PGLYRP1, PGLYRP3, PGPEP1, PGS1, PHACTR3, PHACTR4, PHC2, PHC3, PHETA1, PHF14, PHF20, PHKG1, PHKG2, PHLPP2, PHYH, PI16, PI4K2A, PI4KA,
PIAS4, PIF1, PIGH, PIGM, PIGO, PIGU, PIGV, PIK3C2B, PIK3R4, PIK3R5, PIKFYVE, PINK1, PIP4P2, PITX2, PIWIL2, PKD1, PKD2L2, PKHD1L1, PKIG, PKLR, PKN1, PKN3, PKNOX2, PKP4, PLA2G10,
PLA2G12B, PLA2G1B, PLA2G4A, PLA2G5, PLA2G6, PLAC8, PLAUR, PLCB2, PLCB4, PLCD3, PLCG2, PLCH1, PLCZ1, PLD2, PLEK, PLEK2, PLEKHA2, PLEKHA3, PLEKHA5, PLEKHA8, PLEKHB1, PLEKHG4, PLEKHG5, PLEKHH2, PLEKHM1,
PLEKHM3, PLEKHO1, PLIN3, PLIN5, PLOD1, PLOD2, PLP2, PLPP2, PLPP5, PLRG1, PLS1, PLSCR1, PLSCR3, PLTP, PLXNA3, PMCH, PMM1, PNKD, PNLIPRP2, PNMA8B, PNN, PNPLA2, PNPT1, PODNL1, POFUT1,
POGLUT1, POGZ, POLD3, POLE2, POLK, POLR1B, POLR2B, POLR2D, POLR2E, POLR2G, POLR3B, POLR3E, POP1, POP5, POTEA, POU3F1, POU5F1, PPDPF, PPEF2, PPFIA1, PPFIA4, PPFIBP2, PPIL2, PPM1E, PPM1G,
PPP1CA, PPP1R12A, PPP1R12B, PPP1R14A, PPP1R15A, PPP1R18, PPP1R8, PPP2CA, PPP2R5A, PPP2R5D, PPP4C, PPP5C, PPRC1, PPT1, PRAM1, PRAMEF16, PRAMEF17, PRAMEF18, PRAMEF19, PRAMEF20, PRAMEF3, PRDM13, PRDM4, PRDM7, PRDX3,
PREB, PREX2, PRKACB, PRKCSH, PRKX, PRM1, PRMT1, PRODH2, PROK1, PROP1, PROS1, PROSER2, PRPF3, PRPF38B, PRPF39, PRPF8, PRPH2, PRPS1, PRPS2, PRPSAP1, PRR13, PRR23B, PRR5, PRR5L, PRRC2A,
PRRC2B, PRRX2, PRSS12, PRSS27, PRTN3, PRXL2C, PRY, PRY2, PSD3, PSEN1, PSKH1, PSMA6, PSMB11, PSMB2, PSMB5, PSMB6, PSMC1, PSMD12, PSMD6, PSMD8, PSMD9, PSME3IP1, PSME4, PSMG3, PTAR1,
PTBP2, PTCHD3, PTGES, PTGES3, PTGR1, PTMS, PTOV1, PTP4A2, PTPN1, PTPN11, PTPRA, PTPRB, PTPRC, PTPRD, PTPRS, PUM1, PVALB, PWWP2A, PXN, PYCARD, PYGL, PYHIN1, PYM1, QNG1, QPRT,
QRICH2, QTMAN, QTRT1, R3HDM4, RAB10, RAB11A, RAB13, RAB18, RAB21, RAB25, RAB26, RAB27A, RAB2B, RAB37, RAB39A, RAB3D, RAB5IF, RAB9B, RABAC1, RABEP1, RABEPK, RAD51, RAE1, RAF1, RAG2,
RALGDS, RALGPS1, RALYL, RAMAC, RANGRF, RAPGEF1, RAPH1, RARS1, RASAL1, RASGRP3, RASGRP4, RASSF10, RASSF6, RAX2, RBFOX1, RBFOX2, RBM12, RBM12B, RBM14, RBM14-RBM4, RBM23, RBM3, RBM39, RBM42, RBM44,
RBM45, RBM47, RBM5, RBM6, RBM8A, RBP1, RBP7, RBPMS, RCAN2, RCBTB1, RCC1L, RD3, RDH12, RDH13, RDH8, REC8, REG3A, REG4, RERG, RETN, REV3L, RFC5, RFLNA, RFPL3, RFXANK,
RGL2, RGL4, RGN, RGPD1, RGS2, RGS3, RHBDD2, RHBDF2, RHBDL2, RHEBL1, RHOH, RHOV, RIBC2, RIC1, RILPL1, RIMBP3, RIMBP3B, RIMBP3C, RIMS2, RIN2, RINT1, RIOK1, RIOK3, RIOX2, RIPK3,
RIPOR1, RIPOR2, RIPPLY1, RIPPLY3, RIT1, RLF, RMC1, RMND5B, RNASE9, RNASEK, RNF111, RNF113A, RNF113B, RNF125, RNF128, RNF13, RNF139, RNF145, RNF149, RNF168, RNF180, RNF19A, RNF2, RNF20, RNF216,
RNF220, RNF24, RNF6, RNF8, RNFT1, RNPS1, ROBO1, ROGDI, RPA2, RPAP1, RPF2, RPL10, RPL10L, RPL11, RPL13, RPL14, RPL15, RPL17, RPL23, RPL24, RPL27, RPL27A, RPL29, RPL3, RPL34,
RPL35, RPL37A, RPL39, RPL3L, RPL4, RPL5, RPL6, RPL7L1, RPLP0, RPN2, RPP14, RPP38, RPP40, RPRD2, RPS10, RPS10-NUDT3, RPS11, RPS13, RPS15A, RPS16, RPS20, RPS24, RPS27, RPS3, RPS3A,
RPS6KB1, RPS6KB2, RPS8, RPS9, RRAS2, RRN3, RRP1, RRP12, RS1, RSAD1, RSBN1L, RSPH1, RSPH3, RSPH4A, RTEL1, RTF1, RTKN, RTL8B, RTP1, RUNX1T1, RYR1, S100A7A, S100A8, S100Z, S1PR3,
SAC3D1, SACK1D, SAE1, SAFB2, SAMD8, SAMHD1, SANBR, SAP18, SAP30BP, SAPCD1, SASH1, SAT1, SAXO5, SBF1, SBNO2, SCAF4, SCAPER, SCARB1, SCFD2, SCG5, SCGB1C1, SCGB2A1, SCGB2A2, SCHIP1, SCML4,
SCN2B, SCN3B, SCN8A, SCOC, SCP2, SCRN3, SCT, SCTR, SDAD1, SDCBP, SDHAF3, SDHB, SDR39U1, SEC14L1, SEC14L2, SEC23B, SEC24A, SEC63, SEL1L2, SELE, SELENOP, SELENOS, SELENOW, SEM1, SEMA4A,
SEMA4B, SEMA4C, SEMA4F, SEMA5B, SEMA6B, SENP2, SENP5, SENP8, SEPHS2, SEPTIN4, SERF2, SERINC3, SERPINA3, SERPINB2, SERPINB7, SERPINB8, SERPING1, SERTAD1, SESN1, SET, SETD1A, SF1, SF3B1, SFPQ, SFR1,
SFXN4, SFXN5, SGF29, SGSH, SH2B1, SH2D3C, SH3BGR, SH3BP2, SH3D19, SH3GL1, SHANK2, SHC3, SHISA9, SHMT2, SHTN1, SI, SIAE, SIDT1, SIGLEC10, SIGLEC11, SIGLEC14, SIN3B, SIPA1L1, SIRT6, SKA3,
SKIC8, SKIL, SLC10A3, SLC11A1, SLC11A2, SLC12A1, SLC12A3, SLC12A4, SLC12A6, SLC16A12, SLC16A14, SLC16A5, SLC16A6, SLC17A5, SLC18B1, SLC19A4P, SLC1A6, SLC20A2, SLC22A12, SLC24A2, SLC25A15, SLC25A16, SLC25A17, SLC25A20, SLC25A23,
SLC25A24, SLC25A25, SLC25A26, SLC25A3, SLC25A30, SLC25A35, SLC25A41, SLC26A1, SLC26A4, SLC26A7, SLC28A3, SLC2A2, SLC2A5, SLC30A5, SLC30A6, SLC30A7, SLC31A2, SLC35A2, SLC35B4, SLC35E4, SLC35F2, SLC35F6, SLC35G2, SLC35G6, SLC36A2,
SLC37A3, SLC37A4, SLC38A1, SLC38A4, SLC38A7, SLC39A3, SLC39A5, SLC3A1, SLC3A2, SLC43A3, SLC44A2, SLC44A5, SLC47A1, SLC48A1, SLC4A4, SLC4A5, SLC4A7, SLC51B, SLC5A2, SLC61A1, SLC6A16, SLC71A2, SLC7A3, SLC7A7, SLC8A2,
SLC9A1, SLC9A4, SLCO2B1, SLFN11, SLITRK1, SLITRK2, SLITRK4, SLTM, SLX9, SMARCA4, SMARCAD1, SMARCAL1, SMARCB1, SMARCC2, SMARCD1, SMC1A, SMC2, SMC3, SMCO2, SMCO3, SMCO4, SMG8, SMIM12, SMIM29, SMN1,
SMN2, SMOX, SMPD2, SMPDL3B, SMS, SMU1, SMURF1, SMYD1, SMYD2, SMYD3, SMYD5, SNAPC2, SNAPC5, SNAPIN, SNF8, SNHG32, SNRNP35, SNRNP70, SNRPB, SNRPE, SNRPF, SNRPN, SNTA1, SNTB1, SNU13,
SNX10, SNX15, SNX29, SNX3, SNX4, SNX6, SOHLH2, SORBS2, SORCS1, SOX13, SOX30, SOX6, SP1, SPACA4, SPACA5, SPACDR, SPAG1, SPAG5, SPANXN3, SPARC, SPAST, SPATA2, SPATA21, SPATA31C1, SPATA31C2,
SPATA31D4, SPATA45, SPC24, SPDEF, SPDYE1, SPDYE2, SPDYE2B, SPDYE5, SPDYE6, SPECC1, SPECC1L, SPEN, SPG11, SPIN2B, SPIN3, SPIN4, SPINK2, SPMIP10, SPN, SPNS1, SPO11, SPON2, SPOP, SPOPL, SPOUT1,
SPRED2, SPRING1, SPRR1B, SPRR2G, SPRR3, SPRY1, SPSB2, SPTSSA, SPZ1, SQOR, SRARP, SRBD1, SREBF2, SREK1, SRFBP1, SRI, SRP19, SRP72, SRP9, SRPK2, SRRT, SRSF1, SRSF12, SRSF3, SRSF5,
SRSF6, SRSF7, SRSF9, SSC4D, SSMEM1, SSR2, SSR3, SSX1, SSX2IP, ST14, ST18, ST3GAL5, ST6GAL1, ST6GALNAC6, ST8SIA4, STAC3, STAG3L1, STAG3L3, STAG3L4, STAMBP, STAP2, STARD13, STARD8, STAT4, STAU2,
STEAP1, STEAP4, STEEP1, STIL, STING1, STK3, STON1-GTF2A1L, STOX1, STPG1, STPG4, STRA6, STRADA, STS, STT3A, STX3, STX4, STX8, SUFU, SULF2, SULT1A1, SULT1C2, SUMF1, SUMO2, SUPT5H, SUSD1,
SYAP1, SYCN, SYCP1, SYCP3, SYDE1, SYN1, SYNE2, SYNGR1, SYNGR2, SYNJ1, SYNJ2BP, SYNJ2BP-COX16, SYNPO, SYNPO2L, SYPL1, SYPL2, SYS1, SYT11, SYT3, SYT7, SZRD1, TAB1, TAC3, TACC1, TACSTD2,
TADA2A, TAF13, TAF1C, TAF1L, TAF2, TAF5, TAF6, TAFA4, TANK, TARM1, TARS1, TAS2R38, TATDN2, TBC1D10C, TBC1D12, TBC1D13, TBC1D14, TBC1D15, TBC1D21, TBC1D5, TBC1D9B, TBCA, TBCE, TBL1X, TBL2,
TBX22, TBX5, TBX6, TCEA1, TCEA2, TCF12, TCF23, TCF25, TCF7L2, TCHP, TCN2, TCP11L1, TCTN1, TCTN2, TDP2, TDRD5, TECRL, TEDC2, TEDDM1, TEFM, TEKT2, TENT5B, TERF2, TES, TESK2,
TESMIN, TET1, TEX101, TEX11, TEX14, TEX44, TEX9, TFE3, TFF3, TG, TGIF1, TGIF2LX, TGIF2LY, THAP1, THAP11, THAP6, THEM5, THEMIS2, THOC5, THSD4, THUMPD3, TIAM1, TIAM2, TICAM1, TIGIT,
TIMD4, TIMM22, TIMP2, TIPE2, TIPIN, TIPRL, TJP1, TJP2, TK2, TKT, TKTL1, TLE1, TLE2, TLE5, TLR7, TM2D2, TM4SF1, TM4SF18, TM4SF19, TM4SF20, TM4SF5, TMBIM6, TMC5, TMC7, TMCC2,
TMCO2, TMED2, TMED4, TMED9, TMEM100, TMEM102, TMEM107, TMEM11, TMEM120B, TMEM128, TMEM131, TMEM134, TMEM14A, TMEM154, TMEM160, TMEM167B, TMEM169, TMEM177, TMEM178A, TMEM184B, TMEM201, TMEM209, TMEM214, TMEM216, TMEM219,
TMEM220, TMEM235, TMEM242, TMEM255A, TMEM39B, TMEM42, TMEM52B, TMEM53, TMEM63B, TMEM72, TMEM82, TMEM8B, TMEM91, TMEM92, TMIGD2, TMPRSS12, TMSB15A, TMUB2, TMX1, TNFAIP6, TNFAIP8, TNFAIP8L2-SCNM1, TNFRSF10A, TNFRSF17, TNFSF11,
TNFSF13, TNFSF14, TNIP1, TNIP2, TNPO2, TNRC18, TNRC6C, TOE1, TOGARAM1, TOMM20, TOMM20L, TOP1MT, TOP3B, TOR1AIP2, TOR1B, TOR2A, TP53I3, TP53TG3, TP73, TPD52, TPP1, TPST1, TPST2, TPTE, TPTE2,
TRA2B, TRABD2A, TRAF1, TRAF3IP3, TRAP1, TRAPPC3L, TRAPPC6B, TRAPPC9, TRARG1, TRAT1, TRDN, TRIB3, TRIL, TRIM15, TRIM2, TRIM25, TRIM28, TRIM3, TRIM34, TRIM36, TRIM4, TRIM47, TRIM55, TRIM60, TRIM63,
TRIM7, TRIM72, TRIM73, TRIM74, TRIR, TRIT1, TRMT2B, TRMT61B, TRNAU1AP, TRPC3, TRPC7, TRPM3, TRPV2, TRPV4, TRRAP, TSEN15, TSFM, TSGA10IP, TSLIG3A, TSN, TSPAN10, TSPAN12, TSPO, TSPO2, TSPYL4,
TTC23, TTC24, TTC3, TTC32, TTC38, TTC39A, TTC39B, TTC39C, TTC5, TTC7A, TTC7B, TTC8, TTC9, TTLL1, TTLL4, TUBA3D, TUBA4A, TUBA8, TUBB, TUBB6, TUBGCP5, TULP2, TUSC2, TUT4, TUT7,
TXLNGY, TXN2, TXNDC15, TXNDC2, TXNL4B, TYK2, TYMS, TYSND1, TYW3, UBA3, UBA52, UBA6, UBA7, UBB, UBE2D4, UBE2E1, UBE2G1, UBE2H, UBE2J1, UBE2K, UBE2L3, UBE2O, UBE2V1, UBE2Z, UBE4A,
UBE4B, UBFD1, UBOX5, UBQLNL, UBR5, UBR7, UBTF, UBXN1, UBXN11, UBXN2A, UBXN4, UBXN6, UBXN7, UFC1, UFSP2, UGDH, UGP2, UHRF2, UIMC1, ULK2, UMPS, UNC13B, UNG, UNKL, UPF1,
UPK2, UPK3A, UPK3B, UQCC1, UQCRC1, URGCP, URGCP-MRPS24, USE1, USHBP1, USP16, USP24, USP3, USP30, USP33, USP36, USP39, USP42, USP47, USP50, USP53, USP8, USPL1, UTP14A, UTP14C, UTP6,
UTRN, UTS2, VAC14, VAMP3, VAMP4, VAMP5, VAMP8, VANGL1, VAPA, VASN, VAT1, VAV1, VBP1, VCAN, VCL, VEGFD, VEZT, VGLL1, VGLL4, VHL, VHLL, VKORC1, VKORC1L1, VMO1, VN1R1,
VPS13A, VPS26A, VPS45, VPS4B, VPS51, VPS72, VSIG10, VSTM1, VSX1, WARS1, WASF2, WASF3, WASHC2A, WASHC5, WDCP, WDR13, WDR18, WDR24, WDR43, WDR44, WDR45, WDR46, WDR5, WDR54, WDR59,
WDR70, WDR74, WDR81, WDR83OS, WDR91, WDR93, WFDC12, WFDC3, WHRN, WIPI2, WNT8A, WNT9B, WRAP53, WT1, WWC3, WWP2, XAF1, XCR1, XDH, XG, XKR4, XKR5, XKRX, XPNPEP1, XPO4,
XPO5, XPO6, YAF2, YBX3, YIF1B, YJU2, YJU2B, YTHDC1, YY1AP1, YY2, ZAN, ZBED11, ZBTB17, ZBTB20, ZBTB24, ZBTB3, ZBTB4, ZBTB40, ZBTB41, ZBTB43, ZBTB45, ZBTB46, ZBTB5, ZBTB6, ZBTB8A,
ZBTB8B, ZC3H12B, ZC3H12D, ZC3H18, ZC3HAV1L, ZCCHC10, ZCCHC13, ZCCHC14, ZCCHC7, ZCCHC8, ZDBF2, ZDHHC1, ZDHHC15, ZDHHC18, ZDHHC19, ZDHHC21, ZER1, ZFAT, ZFHX2, ZFP3, ZFP90, ZFR2, ZFYVE1, ZFYVE19, ZG16,
ZHX1-C8orf76, ZIC4, ZIM2, ZIM3, ZKSCAN4, ZKSCAN5, ZMAT1, ZMYM3, ZMYND10, ZMYND19, ZNF100, ZNF101, ZNF12, ZNF121, ZNF138, ZNF157, ZNF160, ZNF169, ZNF177, ZNF205, ZNF207, ZNF217, ZNF226, ZNF253, ZNF254,
ZNF257, ZNF273, ZNF276, ZNF282, ZNF3, ZNF322P1, ZNF329, ZNF341, ZNF354B, ZNF365, ZNF37A, ZNF383, ZNF385B, ZNF394, ZNF41, ZNF410, ZNF414, ZNF439, ZNF440, ZNF451, ZNF473, ZNF492, ZNF493, ZNF497, ZNF500,
ZNF501, ZNF502, ZNF507, ZNF517, ZNF527, ZNF529, ZNF532, ZNF552, ZNF554, ZNF555, ZNF563, ZNF57, ZNF570, ZNF575, ZNF578, ZNF583, ZNF585B, ZNF586, ZNF596, ZNF598, ZNF605, ZNF608, ZNF610, ZNF611, ZNF615,
ZNF618, ZNF619, ZNF625, ZNF627, ZNF629, ZNF630, ZNF652, ZNF658, ZNF668, ZNF674, ZNF680, ZNF684, ZNF688, ZNF692, ZNF708, ZNF716, ZNF736, ZNF75A, ZNF766, ZNF771, ZNF773, ZNF774, ZNF776, ZNF780B, ZNF785,
ZNF786, ZNF790, ZNF804A, ZNF805, ZNF808, ZNF830, ZNF843, ZNF845, ZNF98, ZNRF1, ZNRF2, ZP3, ZPBP, ZRANB1, ZRANB2, ZSCAN10, ZSCAN12, ZSCAN18, ZSCAN2, ZSCAN32, ZSCAN4, ZSWIM1, ZUP1, ZWILCH, ZYX
